# Peptide receptors

Organism: Homo sapiens
Source: HGNC gene groups

A subclass of 'G protein-coupled receptors, Class A rhodopsin-like receptors' that bind peptide ligands via the transmembrane helices and the extracellular loops of the receptor.

Members (7):
TRHR, QRFPR, PRLHR, UTS2R, MLNR, KISS1R, GHSR

Further genes annotated to more specific terms (53):
MC5R, EDNRB, NPY6RP, OPRM1, MC3R, MCHR2, NPSR1, HCRTR2, APLNR, GNRHR2, MCHR1, AVPR1B, SSTR1, GALR2, MC1R, TACR3, NPY1R, NPY4R, NMUR2, EDNRA, SSTR4, GNRHR, SSTR2, NMUR1, BDKRB2,
AVPR1A, OPRK1, GALR3, AVPR2, NPY2R, TACR2, AGTR2, NPBWR1, OXTR, NPFFR1, OPRD1, MC2R, MC4R, AGTR1, NPFFR2, BDKRB1, OPRL1, NTSR2, HCRTR1, NPY5R, SSTR3, TACR1, CCKBR, CCKAR, NTSR1,
SSTR5, GALR1, NPBWR2

Identifier: HGNC group 220
Parent terms: subgroup of G protein-coupled receptors, Class A rhodopsin-like
Child terms with annotated genes: Angiotensin receptors (AGTR) (2); Bradykinin receptors (BDKR) (2); Cholecystokinin receptors (2); Endothelin receptors (EDNR) (2); Galanin receptors (GALR) (3); Gonadotropin releasing hormone receptors (GNRHR) (2); Hypocretin receptors (HCRTR) (2); Melanin concentrating hormone receptors (MCHR) (2); Melanocortin receptors (5); Neuromedin U receptors (NMUR) (2); Neuropeptide FF receptors (NPFFR) (2); Neuropeptide S receptor (NPSR) (1); Neuropeptides B and W receptors (NPBWR) (2); Neuropeptide Y receptors (5); Neurotensin receptors (NTSR) (2); Opioid receptors (OPR) (4); Somatostatin receptors (SSTR) (5); Tachykinin receptors (TACR) (3); Arginine vasopressin and oxytocin receptors (AVPR) (4); Apelin receptor (1)
